Set: H3K9ac_H9 (part 1 of 2)
Species: Homo sapiens
Database: Harmonizome dataset Roadmap Epigenomics Histone Modification Site Profiles
Set type: histone modification site profile
Association: gene-histone modification site profile associations by modification of histone near gene in cell or tissue
Measurement: histone DNA-binding by ChIP-seq

Genes (5291):
WDR7, LOC93622, SSR3, CHD7, CNPY3, CTSL, TRPM6, RNF40, MYO1E, VWA5B1, GRPEL1, MRPS7, DNER, ZNF195, GEMIN2, NUDT2, GBF1, ZYX, SELENOK, TSPAN6, C17orf58, TCEAL8, SUV39H2, FGFR1, PTGR3,
MOCOS, MTMR4, WSB1, SSR4, NUDT12, BTBD19, ARHGEF37, ACAT1, LOC389705, GARIN1A, DROSHA, PHKB, DCUN1D5, SUZ12, UBE3C, SPTSSA, SCYL2, HMBOX1, EXT1, FAM201A, UBAP1, TMEM138, MARK1, PARVA, TRIM45,
LOC100506713, NARS2, CIPC, TRAPPC1, ETV6, UNC50, FAM91A1, TSPAN4, RRN3, LIG3, ATP6V0E1, PAWR, PORCN, WARS2, METTL6, THUMPD2, PLEKHM1P1, FCHO2, COX5B, PITPNC1, SLC6A9, TESK2, DPY19L1, RPRM, TMEM38B,
STK38, SETD7, OPA1, VRK3, CEP63, SF3B1, AMBRA1, ADK, CACNB4, PEX1, NDUFA2, TAF5, DCTN5, NRN1L, NDUFAF4, NUP88, RMI1, PGM2L1, MAD2L1, MIER1, DDN, CEP112, NBEA, MARCHF5, GAS7,
IRS1, TTC32, ZNF454, LOC143666, DNAAF6, NDUFB11, EDEM1, KIFAP3, SRSF12, LCMT2, CSTF3, KRTCAP3, SPCS1, POFUT4, PLLP, TMEM128, METAP1, ANKRD13A, UBL4B, IDS, ACYP2, RBM42, GPX8, COL13A1, TEPSIN,
PNN, TIMCC, ABHD5, SLC25A14, LAMTOR3, RBM3, ANGPT1, PLEKHA3, RAB8B, MTERF3, CHST10, MLH1, PPM1B, RAD54B, RAB23, MOB1B, TSACC, AGPS, NDUFS5, TMCC1, FARSB, CD81, DTX4, THYN1, ETNK1,
CCDC6, APLF, EMC8, REV3L, CPSF3, PGAP2, GPN1, NMT2, TTLL5, BCAS3, ATF1, SLC4A1AP, TCEAL1, SCAF4, TRPM7, FTO, NEFM, RFC3, CCDC121, EED, MED26, NRIP1, KPNA3, POLR3F, TTC3,
MACROD2, MIR141, APCDD1L, ZNF141, CCDC117, CDHR1, RNF138P1, LRBA, H3C6, GGA1, GMNC, MGAT2, PAAF1, MSRA, SHC4, PGD, TBCE, ERGIC1, AK3, WDR87, PRR29, RSPH6A, NKRF, MTHFD1, PRLR,
SNORD58A, SFSWAP, ARHGAP31, UBE2F-SCLY, ATP9A, CDC7, TBL2, PDK1, ST13, ACSL4, LINC02913, WWC2-AS2, CMTM2, AHNAK2, RRP15, TFAP4, CDK8, CDIN1, DDX55, YPEL1, CDC123, GLT1D1, FIP1L1, CCDC122, BLOC1S3,
MIR31HG, EFHB, CCNT1, ERMARD, VPS26A, PALS1, CARMIL3, DCAF7, GTF2F1, DISP1, ANKRD37, MIB2, PSMA2, TGFBI, NSL1, DZIP1L, PHRF1, ZBTB26, HAAO, FLNC, MARCKS, ZMPSTE24, ZNF721, ZNF24, GMPR2,
TMEM248, DZIP1, NOP9, ATOX1, MPV17L2, TRMT5, TMEM171, POLR3K, PCNA-AS1, ADAMTS4, ATP5F1C, CCT8, RGS10, PRKDC, EGFEM1P, PLK2, AKAP11, OXNAD1, ERCC6, TBC1D7, GLRX5, ZNF230, ADAMTSL4, DENND4B, TOX,
NUP188, SLC31A1, FHIP1B, SCLY, TPR, SNRNP25, TACR3, RNPC3, SNORA14B, PAG1, C1orf74, ZNF565, CCDC191, CHGA, ELAVL3, AADACL3, NDUFB8, SMDT1, WDR33, H2BC5, ARPC2, GAPDH, SYS1-DBNDD2, ZNF800, ZNF573,
KIF24, TMEM52, NUP153, ZNF695, SEC24D, RTTN, MYLK-AS1, TSPYL2, MIR330, SOWAHD, SRSF6, ABHD14A-ACY1, YIPF1, GHRLOS, YES1, HOXD8, RPL39, USP39, SLAIN1, TMEM91, MRPL37, TIMM17A, ZNF664-RFLNA, CTCF, ZNF284,
FAM222B, PRKCA, CYB561D1, GPBP1, GARRE1, SS18L1, SUPT4H1, MIF4GD, RPL22L1, PANK3, PPP1R21, ZNF674, CA13, CERS6, IKZF5, PAPSS2, NSMCE4A, G3BP1, MARK2, ZFC3H1, VPS4B, CCNT2, SEPTIN7P9, QRSL1, RTKN,
EMBP1, MIR4442, PRPF6, ABCA11P, KCTD8, MYNN, NDE1, RSPH3, CMTM4, AKAP7, MAGED1, SLC12A9, UQCC1, NEGR1, FIRRM, SNRPG, PCNX2, MRPL19, CLIP1, USP43, COPA, JPX, BNIP1, GOLT1B, FAM50B,
SART3, OGDHL, ICA1, CATSPERE, DICER1-AS1, MRPS18C, ACTA1, BOK-AS1, FOXN2, LENG8, DCP2, TADA2A, CPAP, MICOS10, DHDDS, SLC67A2, TMX3, LINC00324, CNDP2, KIAA1958, ERN1, LETM2, AS3MT, MCTP1, SLC27A3,
DYNC2I2, CASD1, LOC645434, ZDHHC3, FKBP15, COPB2, BUD13, LINC00235, PHLDA1, CCDC124, UBE2K, CCDC186, ZNF529, G0S2, RRAGC, TMEM256-PLSCR3, MINDY4, PSMA6, NUDT3, CTDSPL2, PRR25, EXOC2, MAP3K10, IFT74, SASH1,
SAYSD1, ARFIP1, WDR5B, MFSD8, RPUSD3, FAM149B1, SUGT1P3, TMEM60, SEMA5A, FUT9, CCDC171, CETN3, MARF1, CREG1, ZSCAN21, ZBTB8B, INTS9, PEX13, SNORD75, FAM161A, KGD4, SUGT1P1, REEP2, TUT4, TMBIM4,
METTL1, CFAP221, TRIM5, PDCD2L, LYPD3, XBP1, PLGRKT, NEAT1, NALF1, MCRIP1, TOMM22, LSM14B, ZFP90, CYP27A1, JAKMIP1, PDCL3, PRPF38B, PSMD3, PPP2R3B, KLLN, LANCL1, CAPG, NFE2L1, UCHL3, MYC,
WDR17, CAV1, SMYD4, EXOSC9, CXCL17, TOR1A, BIRC5, SHMT1, EPB41L4A, GXYLT1, LOC645513, SNORD59A, GPR180, GPR161, LYPD6, MRM2, UBAP2, COL4A6, ZSCAN9, VPS37A, RUFY1, BCL2L13, SEC31A, L3MBTL2, MYLK3,
ELMOD3, LPP, TMEM59, BRMS1L, TRMO, MIR148A, TFG, ACY1, ANXA4, STAT4, NUDT4, HABP4, PLIN2, RABGEF1, PCOTH, UNC5B, ROCK1, LOC100130880, MX1, METTL13, SH3RF1, PITPNB, CAVIN1, SNX4, ZNF429,
ANP32E, CACNB1, MED4, ANAPC4, ZNF226, ZNF221, SELENOI, TMEM175, NOP56, SNED1, EEF1B2, NDUFAF5, METTL27, SLC7A5P1, SPECC1, PARM1, HNRNPH2, FASTKD1, G3BP2, SERTAD2, ADIPOR2, FRMD6-AS1, TIMM9, TAX1BP3, NGF,
NDUFB9, HNRNPA1L2, SNORA13, NADK2, BRD3OS, UBL3, ZNF250, LOC100505715, ABL1, RASSF6, CNTROB, CSTF2, PARP2, HEXB, MAZ, TRAPPC8, PARD6G, KDM5A, ESYT2, FHIP2A, LOC100128398, NDUFA12, ST20, EXOSC4, EAF1,
POR, USP11, TIMELESS, GON7, FAM234B, FGF18, CEP83, CACNA1D, CCDC180, KANSL3, LYSMD2, SLC2A6, POLRMT, ZNF883, DDX46, ZNF33B, TRIP6, BLOC1S2, ORMDL1, KLHL2, EEF1AKMT2, H2AZ1, BPNT1, SMC6, DNAJB9,
FLVCR1, SDCBP, TCOF1, DACT2, RNF150, HDHD2, WASHC5, FERRY3, NOAZFP, SPATA17, ANKRD12, TBCK, RELL2, MRM3, PPP1R37, PLBD2, PDZD8, TCN2, NCOA3, INTS13, VAMP1, GNG2, PIGF, CEP70, HCG25,
MED17, MAF1, SSNA1, ACTR1B, CTNNA2, CELSR3, ZNF878, DNAJA1, RAB28, SHISA2, METTL14, EP300, ZNF597, METAP2, MPZL3, SUMO1, FBXO44, TAPBPL, SMYD5, ZDHHC16, RIMOC1, MDM2, SLC27A4, ZNF780A, C5orf15,
GSS, S1PR1, ZNF581, TUBE1, TMEM168, NEK4, LUZP2, SLC30A7, MIR4651, ERRFI1, RO60, SMG7-AS1, UTP14A, KHDRBS2, CA8, SMARCA1, ARFIP2, CSK, NUP155, ZNF317, SLC29A3, MSTO1, C2CD3, CST3, SLU7,
LPAR2, MIR498, FBXO4, ANAPC1, CCT6B, DSE, RARS1, IFI30, SARNP, DLEU7, LTAP1, ADD1, CLYBL, TMEM51, EMC6, KCNK13, ULK2, TMEM203, KCNK6, PWP1, DDOST, PSAT1, POLR1G, BRCA1, GET3,
TEX9, NUP93, UPF3A, UPRT, UBE2V2, ZNF621, MTRR, SLC39A14, PPP6R1, ANKRD36B, CCDC59, SPMIP4, AMZ2, RBM22, ELP3, CDC27, NDUFS7, KDM4C, CSNK2A1, DBI, FBXO30, SETD4, G2E3, MINDY3, WDFY3-AS2,
EPB41L2, SLC25A27, BCL2L12, PKIB, ERCC3, CDC42BPA, ITIH5, LTO1, FBXW2, RNMT, LEKR1, TRMT61B, SHD, TXNIP, FBL, SCRN3, KLHL26, CBX8, ATL2, SMIM29, ATG4A, PEX5L, ESYT1, ZNHIT6, CEP76,
MTRF1L, PGAM2, EXOSC7, CMYA5, ATE1, LOC100129924, RHOB, RINT1, ABHD3, RPAIN, YY1AP1, CENPA, SYPL1, CLPSL2, LAMA2, NEURL2, NCSTN, ZMAT3, LUZP1, ATF6, GNAS-AS1, FNTB, TASOR2, LOC339803, SNORA9,
KLHDC3, NCOR2, PHOSPHO2-KLHL23, YEATS4, TIGD7, ARHGAP5, LOC150776, APTX, LINC00471, SLC66A1, DNAJC25-GNG10, PLEKHM2, GLDC, RPS19BP1, ABCG2, GFM2, SPAG17, PFKP, KIF9, VWCE, QTMAN, ZNF45, ZNF584, DCAF15, FANCL,
PIGK, MIR3124, CRCP, CEP250, ATXN2L, ALDH2, SV2B, LOC100288974, RNF185, RPAP3, SHPRH, FERMT3, ATG16L1, SCFD1, PDLIM7, LOC100289495, CKLF-CMTM1, KIF5C, TAF7, B4GALNT3, PCGF3, GJB7, EIF3G, FLJ36777, NANS,
THADA, MCOLN3, SEM1, RPIA, KHK, RAB11B, AK9, APOE, GPR19, NLN, B3GALNT2, LIN28A, AARSD1, ZNF555, EXO5, DISC1, RWDD4, EPDR1, DYNLT2, BBLN, MED30, COA6, HEATR5A, IRF2BP1, C1QTNF6,
CGGBP1, COA8, SUMO2, MMAA, CMSS1, CEP170B, RRM1, LSM3, SGF29, ARL6IP6, CISD1, POMK, SETD5, ZRSR2, TIGD4, CASP9, LOC643339, KCTD18, JAK2, LRRC42, MRPL48, MNT, DMAC2L, PPP1CA, ANO5,
ELAPOR2, MIR3127, C1D, ST3GAL6, STK4, CTTNBP2, MZB1, IMPA2, SSU72, PRICKLE1, GOSR1, RCL1, ZNF300, BET1, BDNF-AS, PPP1R42, PPWD1, LOC344967, ZNF862, MTARC2, ABCA5, TMEM161B, SLC25A46, ZNF790, PPFIBP1,
MTMR7, CSMD1, CRPPA, MMS19, PQBP1, CLGN, SLC35E2B, CLRN1, ZNF189, TMEM101, EIF3J, FASTKD2, GAB1, LEO1, RAD18, SNORD50A, POP4, NIPA2, DOCK8, HM13, MIXL1, THBS1, HARBI1, HAPSTR1, NOL4,
LRRC8D, ARHGAP11B, WDR89, CD99L2, EDC3, ZNF614, TMEM123, GDPD1, DNAJC27, GTPBP10, ACOT11, RAB3A, ZNF490, ECSIT, MIER3, TFIP11, LOC100499489, RPL4, SRD5A1, COPS3, COG3, MAML3, ATM, SNX15, UTP3,
CASP6, TRAP1, PELI2, MIR933, FUBP3, TRMU, FASTKD5, TMEM143, NDUFAF8, TACO1, PHF11, CASP2, EXTL2, RFK, MAP4K1, FBXO45, RARS2, EDEM3, DOCK2, WDFY3, PPP1CB, ZNF527, SOCS5, WNK1, SNORD139,
PTS, TMEM132E-DT, LYAR, ARHGAP5-AS1, ZFP30, SFXN4, RPL15, ELOVL1, FLVCR2, CHMP4C, LARS2, NDUFB3, SCLT1, CLASP1, APAF1, POLR3C, ZNF562, GTF2E2, SPART-AS1, SCARF2, CDC37L1, PPP1R13L, PPIF, WDR55, EMC10,
SLCO4C1, DNAJC3, PES1, FBXW9, TSHZ2, NIPBL, OCRL, ATP5MJ, SCRIB, ZFPL1, DCAF6, NME7, TALDO1, ZNF530, XRCC6, PIH1D1, VTI1A, DHX35, PRORSD1P, FUCA1, MED6, AKAP10, ZNF775, DNAJA3, TXLNA,
PILRB, SELENOT, JAG1, ZSWIM4, SLC22A4, ARF4, SLC44A3, ZNF263, GTF3C3, MIR4754, CISD2, ATG16L2, PMS1, ITGB3BP, TMEM230, KNL1, CCDC14, EPHA7, CNR2, ASB3, LMTK3, ZFAND2A, SPATA6L, HGS, CCM2,
HSD11B1L, CEPT1, LPIN3, TNNC1, ZKSCAN2, KIAA1328, PIGM, TPT1, PTPA, GNG8, B3GALNT1, COPE, EIF3B, CYB5R5, DLGAP1, ELK1, FAM135A, DTYMK, C1orf220, IRAK1BP1, JKAMP, CHRM4, TBC1D22B, PEDS1, SPAG16,
WDR37, CDC37, SLC35A3, ASB7, PIAS2, BCL9, RSU1, PLEKHJ1, RNF121, MORN2, C9orf40, L2HGDH, HSPA13, PEBP1, PEX10, SLC25A5-AS1, EFCAB12, SF3A2, ABCB6, DSTN, TOMM70, TMEM33, N4BP2, TMEM167A, BUB3,
IFNLR1, CAMK1D, ACP6, FPGT, OR4D5, MZT1, SGCA, AIDA, LHFPL4, MITD1, DYDC2, PCF11, AKT1S1, LOC100133315, ZFP1, PCDH10, SH3RF3, PDRG1, NOSIP, TINF2, ZNF547, DCBLD1, PRR14, LIN7C, FNDC3B,
NID1, MED7, SLC24A3, KCNQ5, TRIM37, CACNB2, VPS13C, CPLANE1, HMGCL, XPO4, FHAD1, PDP1, CAPRIN2, STPG2, NOCT, IGF2BP2, EFHC1, SLC16A1, EMC2, LOC283731, FOSL1, YTHDC2, PDE3A, COL21A1, DCAF16,
STIL, APEH, SART1, ADAMTS19, MIOS, SPRY2, CHCHD3, MARVELD3, ZBTB40, PPP1R13B, NFYA, C9orf85, SNORD36A, SAP30BP, MCEE, DYNC1LI1, TRIM24, UBOX5, GABARAPL1, STK17A, ACER2, MFAP1, ZNF781, LINC01547, POP1,
POLE, NECTIN3, GALK2, MEX3A, STYXL1, YJU2, MYB, KAT7, LINS1, SLC7A6OS, FAM185A, BSCL2, SUCLG1, FBXO10, ACADL, UBE2E2, COX6A1, ITGAV, MIR4469, RNF7, TMEM114, GASK1A, NSA2, LOC100288846, MUSTN1,
HSP90B1, WDR48, ZNF605, ZNF483, CD164, FBXL6, ATG13, ATP6V0C, COPG2, TNFRSF11B, RPS26, LRRFIP2, YY1, HFM1, FSBP, HDX, TRDMT1, SLC30A6, EIF3D, XPNPEP3, EXOSC8, NTPCR, TIMM44, POLR2K, GPATCH11,
LOC389247, DENND4A, SNX14, TCHP, RPL17-C18orf32, KLHDC7B, NPM1, WIPF3, NPY4R, BANP, CHRNB2, IDH3G, PACSIN3, H3P6, BLTP3A, DCTN1, DDIT4L, TANC1, LOC284648, ABRACL, PPFIA2, GMIP, UQCRB, DNAJB11, RGS17,
EPC2, KCNMB4, DBF4, SMNDC1, IFT172, DOCK1, XRN2, HSPH1, STRN3, SESTD1, IREB2, SUMF2, GABRB2, DCAF4, TSSK6, TFB1M, OXLD1, LOC100132356, UEVLD, SLC25A33, ZNF587, ITGB8, GABRA2, LOC100128288, NPY2R,
SENP7, PRKN, LOC646626, SH3GL2, CNN3, ZDHHC23, AAMP, ZBTB10, RPPH1, TTC17, ATP5MC3, DARS1, CDCA2, ZNG1B, MIR3661, ARHGAP11A, AUP1, ELP4, MYO9B, AAR2, KIAA0319L, RNF38, TMPPE, SDK1, KCNH4,
SUGT1, ANO10, SFR1, DERA, SPACA6, IST1, APBB2, NCAPG2, ARL16, EFNB3, ERCC6L, FUBP1, SCAF8, IRAG1-AS1, TGFBR1, ARHGAP17, COQ5, SRSF11, PISD, TENT5C, PGAP3, DNAJC28, AFG3L1P, TGFBRAP1, EIF3L,
RPL36A, DIS3, CCPG1, CLVS2, CCNB1, MSANTD4, ITGB1BP1, RBM19, GDAP1, DNAAF2, NAB1, HSPB8, NXF1, FDX2, ZFAND4, NPAT, ABTB1, RMND5A, ZNF74, DLK2, SLC9D1, TMEM196, C19orf48P, NAA38, CWF19L1,
ERLEC1, C4orf36, PLPPR5, SLC38A10, PRSS53, COL24A1, BCL2L11, DEK, SMCHD1, ZNF285, NCBP3, TTC21B, DHX38, CDH11, CCDC39, STARD9, GTF2A1, SLC39A6, PGGT1B, EPHA8, ANXA7, MOSPD2, SCAMP1, ZZZ3, ZNF670-ZNF695,
TNPO3, PPP3CC, H2AC15, GPX7, ZNF564, CLSTN3, ZNF37BP, CHRAC1, SERPINI1, NPTX2, SKP1, LIMK2, CFAP161, LOC100128164, ZNF468, SCO2, PTTG1, DIAPH1, MICU1, TMEM167B, COPB1, EIF3H, ENOSF1, LSM1, MARK3,
SECISBP2L, RBAK, USP35, NEIL2, C1orf56, DHX8, AP5M1, POGLUT3, RUSC2, SEPTIN7P2, SMARCB1, RNASEK, INO80, HILPDA, PIGC, MIS18BP1, BOLA3, BMPR1A, GOSR2, DENND2C, RUVBL2, ZNRF3, MRPL30, BTF3, SLIRP,
MIR371B, ZFAT, CYP7B1, EXOSC5, DCAKD, RANBP1, NCKAP5L, PLCL2, FNBP1L, AIFM1, INTS14, RPS12, PURA, RPUSD1, F11, C16orf46, TFPI2, CASC2, SFT2D2, SWAP70, METTL25, CTDP1, HDDC2, GPR135, NCAPH2,
LOC100130691, SLC12A8, SYK, MTMR2, DDX1, ZBTB44, SDSL, PAXBP1, THNSL1, AGL, BYSL, DEAF1, ROMO1, ASF1B, ANXA2, RSAD1, LOC100126784, DMAC1, ZNF440, ALG13, EMC1, SUDS3, PGLS, ZNF513, RIDA,
NCAPG, MAPK9, LCMT1, MOB1A, MTFR1L, SDHAP3, RGL2, ICE2, SELENON, FZD5, AGO4, LAMB2, DESI2, FNIP1, MIR4482, LXN, ILF2, TRPC3, TMTC3, ELOVL3, ZNF142, ESD, MOAP1, LRAT, LOC100129518,
GPM6B, PCOLCE2, GNB2, POLR3B, PHKG2, ALG3, PFN4, ABI2, C1QTNF2, CYP2U1, FARS2, LINC00467, SNORA21, CHAC2, AREL1, KLK8, TUBGCP3, SNW1, TMEM25, DNM3, AUTS2, EREG, CPNE1, SV2A, CYP4X1,
C2CD4D, UBE3B, CDC26, LOC148413, SMIM19, PAPOLA, COP1, TMEM39B, KIF15, GNRH2, AHSP, HCN4, AIG1, OLMALINC, CASC3, DNMT1, BMS1P4, NEXN, NDUFS8, CWF19L2, IMP4, GALNT18, ITIH4, PA2G4, VWA8,
RPS6KL1, XPNPEP1, KIF2A, TYW5, PHTF2, PRPSAP1, GTF2F2, SUB1, CRKL, DNAJC30, ADAT1, DCAF11, ZNF524, CERKL, WDR20, LGALS12, ARHGAP18, ARCN1, GNPNAT1, COXFA4, LOC100130950, GJC3, EME1, ZNF542P, ISLR2,
METTL23, C3orf52, THOC7, RAB2A, REEP5, ACAD11, DYNLT5, ARL1, CDK5R1, C3orf38, ZNF350, C11orf65, ZNF502, FCHSD2, FA2H, PSMB7, NPRL3, INTS12, SCAI, SPOPL, SLC25A15, ZNF844, GRHPR, THAP4, ZNF112,
PDXDC2P-NPIPB14P, SNORD15A, SF3B5, LOC339529, CENPO, RNF114, PRR15, HSPA8, ARSA, NCS1, PPIB, CYP39A1, HNRNPH1, NUDT16L2P, WDR36, C1orf21, MRM1, SC5D, INPP5B, ASH1L, SMIM12, HCFC1, RPL39L, CSNK2A2, KLHL42,
MSRB3, DCK, TMEM106B, MYBPC3, RAB1A, MIR3178, GFOD3P, SMARCC1, NKX1-2, ACIN1, TCP1, RSPH4A, PLEKHF2, C1orf198, GBA2, USP4, MIR3939, OR1F2P, USPL1, SUMF1, PRMT2IP, PDE1B, CR2, ORC3, ZNF106,
THEMIS2, PKIG, CD55, C5orf34, CALM3, RACGAP1, POLR1H, KRIT1, TM9SF1, CD72, RARG, ARMCX4, PPM1L, TMEM63C, CDC42EP2, SERHL2, CHIC2, RPL7L1, KATNAL1, EAPP, OAZ3, HNRNPK, RGMB, DPH3, SERINC1,
CTH, INSYN2B, CCDC83, PCGF2, TTLL11, PCDH7, SIK1, SLC11A2, GGPS1, RPL8, E2F7, RPS6KA3, PELO, MYH7B, TMED9, EMB, ATOH7, PPME1, AKT1, CNOT3, KLHL9, SH3PXD2A, SPATA32, CSNK1G3, PITRM1,
QSOX1, ST6GALNAC4, SLC71A1, IVNS1ABP, CCDC150, PRDX6, PRKAA1, SNORA57, SMAD4, ARL15, SRRD, MMUT, NAA80, ST7L, AUNIP, GATAD2A, EPB41, RBM11, MIS12, SLC26A6, EBAG9, MGC72080, ACOT13, PAFAH2, C1orf174,
MTIF2, ZMYM2, PMF1-BGLAP, IBA57, TUBGCP5, H2AZ2, NOP2, JRKL, HEXIM2, PSMC3IP, SNORD77, PML, MRPS26, ZMYM3, OSBPL11, SDE2, ENOX2, RAD51AP2, C2orf15, MIR4449, LAGE3, MIR3613, MIR4522, ARPC3, MROH6,
SPICE1, TMEM160, GALNT17, MAPDA, RAB18, ZNF582, GNG10, EPCIP-AS1, SCG3, DNAJC10, NLRP14, NXT1, ASNS, PRR19, DMC1, TRAM1L1, RAB3IP, SMYD2, DIP2C, HBS1L, RNASEK-C17orf49, VMA22, FKTN, ZNF205, VASH1,
BORCS7-ASMT, MGST3, ADORA2A-AS1, TFEB, AQP11, UBE2D1, FAM13A, ARFGAP2, SMTN, CHEK1, DPP8, PRDM4, ASPM, SHTN1, EXPH5, PCDHA4, MAPKBP1, LLPH, STAT6, SREK1, DNAJC25, TUBA4B, CLNS1A, HS3ST3B1, FOXM1,
SRRM2, ZNF174, MIR3917, CLSPN, RSPRY1, SHARPIN, DHTKD1, P4HA1, RAB5A, BPHL, UBTD2, GLMN, DLST, CCNA1, AFDN, ANKLE1, PSMD7, FBXO7, WHRN, FASTKD4, PALB2, NFS1, TWNK, LOC391322, HS6ST3,
DECR1, MIR4785, CEP68, ANXA3, TSPOAP1, LOXL3, ZBED11, ZKSCAN4, DCAF10, RAB27B, TMED5, BCKDHA, TOR3A, WDR41, E2F4, APOOL, UBL5, KIF13B, TJP2, TMEM126B, SCPEP1, BRICD5, CASQ1, MYL5, UBE3A,
ATP8B1, RAB6B, TULP3, RAPH1, KLHL4, RAP1GDS1, IGF2R, TMEM222, FAM131B, FGD4, ULBP3, LRRC57, ABCB7, HPF1, PSME3IP1, POLA1, RTL10, CD300A, F11R, MSX2P1, BRME1, ZSCAN25, ZNF140, ST3GAL4, PRSS27,
RNF217-AS1, EIF5, PLK5, PDSS2, LRRIQ3, ABCC1, RTRAF, EME2, UBE2J1, CEP104, NUBP2, DPY19L2, MST1R, NPHP4, CENPQ, PDHB, ZNF506, SLC41A1, MICU3, FMN1, THAP5, CDNF, LYN, XRCC5, SLC35A5,
RCBTB1, NCOR1, GPHA2, MCCC1, MIR1292, PLEKHO2, ODF2, POLG, CPSF7, LOC100272217, ACYP1, PREX2, DGCR5, DHX29, SMIM20, GSK3B, FGF19, ZNF354C, CMC1, LNPK, SPCS2, ZFP69, PRKAB2, CPAMD8, TRAPPC3,
ODF4, AFG2A, TNFRSF10A, HPS4, PSME3, PPHLN1, CRY2, IL13RA1, SUPT16H, EXOC3, DTL, SLC35A1, ZNF426, SHC3, HDLBP, LOC100507217, RNASEH1, DNAJB6, MRPL46, FSIP2, FAM218A, SHROOM3, GDPD2, KIAA0753, ZBTB43,
NDOR1, CINP, MIPEP, GAR1, RAB32, BAG4, MIR4741, SLC60A2, CAMK4, PRTFDC1, TMEM9B, SPTY2D1, UBE4B, MAL2, MIR3618, MRPL39, DENND6A, RFX5, ART5, PAQR5, POM121, B3GNT1, MIR3656, DAP3, ELOVL7,
GUCY1A2, RNF6, SNF8, SHISAL2B, UPP1, TYW3, METTL16, STAM2, TRIM21, ZNF706, TMEM120A, WASHC3, ZNF579, LYSET, IFNAR2, RICTOR, RASA1, NUDCD3, EXOC7, TAF2, GNRHR2, GRPEL2, UVRAG, KCTD3, HEBP2,
NEDD8, RHBG, SLC10A7, HAS2, CAP1, UTP4, ZNF37A, LOC100506023, MIR4707, BTRC, GLT8D1, ZNF462, ZNF18, WDR26, C9orf43, MAGEH1, RAD21-AS1, SVIL, DXO, DIP2A, ASAP1, COG8, DTWD2, RBM39, FAXC,
GINS2, RPL27, PI4KA, UBR4, CLTC, SLC25A3, ERICH6, RPAP1, PDE7A, IFT27, DOK5, RGS7BP, C9orf163, GABRA3, LOC155060, MED20, SPATA18, MTAP, PARVG, LOC100129361, ZNF829, AFG1L, TTC14, NPLOC4, FAM216A,
ZNF215, DESI1, MRPL22, AMPD2, S1PR2, CDC6, FSD2, SNORD68, GCH1, INTS8, ENTR1, CCNF, PAM, PTGER3, PGM2, RBM27, SELENOF, ENAH, HMGB3, FBLN1, NIT1, B3GNT7, GPR176, ANKRD29, FAM219A,
HPGD, NIP7, FAHD1, TDP2, PIF1, VPS28, ICA1L, HMGXB4, POLE3, RAB39A, SLC44A2, CASP8AP2, TOPBP1, BTD, DAPK2, SLC19A2, HCCS, ARRDC4, SNORD35B, LIG1, BDH2, ZNF585B, WDR54, ERCC6L2, COL15A1,
SKAP2, OLFML3, ZNF76, THAP7-AS1, GNPDA2, DMXL1, ZNF786, TXN, RPS21, C8orf33, CCDC77, UTP25, ENTREP3, SORD, MTFR2, GPAM, TBC1D31, NOL10, TRAM2, WDSUB1, CPSF6, CNTLN, TRIM61, TAB3, CBY1,
ATP23, DAD1, ZNF318, CNOT7, SLC25A44, PARPBP, LINC00574, CLDN1, HMMR, STK16, RAD9B, FUCA2, ITPKC, NHP2, SRP54, THAP8, BLM, ZBED8, MINAR1, LOC100379224, ELMO1, CFAP418, PEX11A, ZBTB5, SEMA3C,
CMTM6, TRAPPC13, NOL7, FKBP14, TRAF3, PNPLA4, OCIAD2, SSBP2, MCM5, TBC1D19, FBXO38, DDX39A, VPS13B, SNHG10, TRAPPC12, SLC38A6, KBTBD3, SYBU, ZNF410, APEX1, JPH1, PJVK, BCAS2, SUCLG2, DOLK,
FBXO16, KIAA0825, APBB3, PEMT, CFL2, ERO1A, GIGYF2, RMDN3, TTLL1, LDLRAP1, STARD3NL, TMEM14A, CALR, PYROXD1, TLCD5, RBL1, KDELR2, RASGRF1, HEXA, CCNYL1, PLOD1, RPP14, SNRPB2, MIR320A, AFAP1,
PPIA, GOLGA4, SAMHD1, ZNF486, ING2, ANKRD42, FGFR1OP2, SLC16A2, MCPH1, MIR135A1, COG5, SNORD76, MIA3, HNRNPC, ALDH9A1, SRRM3, ZHX2, LOC148709, TBC1D23, RASGEF1B, MRPS12, MOB2, PIGP, RSL1D1, H1-4,
RNFT1, ACADSB, RNF25, CITED2, DICER1, SOX15, HERC1, IQGAP2, BRMS1, USP28, FAM86C1P, TMEM217, MARCHF4, HTRA2, RIOK1, WDR4, TCF12, BAG3, HECTD2, HNRNPUL2-BSCL2, C3orf80, ZNF684, CNTN1, SLC38A12, NUDT18,
ZNF154, NIPSNAP3A, RNF139, SARS2, RTF1, GLYCTK, BICDL3P, NDUFAF6, HYI, ATXN1, TTI2, LRCH3, UCHL5, TNNI3, ITSN2, ELMOD1, DNAAF11, GPR155, REXO2, GINS3, ACOT9, PEDS1-UBE2V1, TM2D2, ATP5MK, MOSPD1,
PLA2G12A, WWP1, SMIM26, TOP3B, POMT2, ZNF785, SLFN12, CFAP210, WDR93, ATP5F1A, C1orf115, STX8, RFX3, PMM2, CSTPP1, RBM45, RAB33B, HAGH, BCAM, TGS1, H2BC18, PLXDC2, PNPLA6, APLP2, TMEM51-AS1,
IBTK, GTF3C2, SNRNP40, PDK3, TNFAIP1, ASPH, NDFIP1, ALDH1L1, PLEKHD1, SLC9A1, FAT4, TGIF2-RAB5IF, SNAPC5, MSC, DRG1, IL27RA, ZNF107, ITFG1, NDUFB5, CDS1, CDH13, NEO1, PLK4, GATB, FAM117B,
ZDHHC6, EZH2, NGDN, ZSCAN31, MIR374A, CAMK2D, ZNF664, BLZF1, LINC00612, ST14, C12orf43, HNRNPD, PHOSPHO2, CCN2, FRMD5, TCF24, PRKACB, CAMK1, ZNF146, MFAP3, KDM4D, FAM86C2P, ZNF880, MIR3184, FAM120B,
BPTF, LOC145783, WASHC2A, TBC1D16, ORC6, SSC4D, PIK3CA, ZDBF2, STUM, BKGD, ALDH6A1, ZSWIM6, NUP42, ADRB2, SLC25A6, COMMD1, GMFB, ZNF561, STT3A, ATP5MC1, HERPUD2, TMCO1, C4orf33, SYNE1, NOL9,
ZDHHC17, MICU2, HSPE1-MOB4, MTRFR, ARMC2, EPM2AIP1, UBAC2-AS1, PSORS1C2, ZNF431, TXNDC17, SNHG12, DSCC1, RPE, CHDH, BPGM, RNF113A, STX7, NRF1, TRAF3IP2-AS1, PRSS35, RBBP8, COMMD4, CACTIN, MAN1A2, PLEKHH2,
SVIP, FAS-AS1, NSD3, MIR1181, DRC8, PITHD1, ATPAF1, LOC440700, CMC2, TRAPPC2B, MTHFD2, TSPYL1, SACS, PCGF6, CLU, BLTP2, VMA12, GLB1L2, MIR326, ENPP5, ZNF214, SMG7, LCLAT1, ASAH2B, TMEM185B,
SNX3, CHST6, ME1, FAM184B, FBXL5, ZCCHC7, OPA3, ZNF428, RPS25, PKN2, LTBP1, DUSP12, NUDT13, EIF3F, ZNF568, PMS2P4, FHIP1A, CPOX, HNRNPH3, TVP23B, DPH5, ZNF326, NEDD8-MDP1, CYSTM1, ZDHHC9,
SNORA50C, INSM1, MATN1, NACA, UBQLN1, RCOR3, GADD45GIP1, GNAI3, FAM110C, DUT, ITGA1, ARMC1, M1AP, MT1IP, RILPL2, ZNF143, SSR2, PPDPF, PCSK1, CHMP3, SLC6A15, RAP2A, CUL3, SEC24A, PARD3,
SGMS2, NUDT15, PIK3R4, RIOK2, SRPRA, SOX2, ANAPC7, GFOD2, LARP1B, GAPVD1, EEF1AKMT1, TPD52, ERI3, OBI1, EIF1B, LOC100499484, FIG4, CIT, ERICH6B, HACL1, MBTD1, LOC100287944, PMVK, SHOC2, FCF1,
ORC2, HLA-E, PPIL3, MED13L, TSG101, PBX3, SRP9, PRELP, FIGN, POM121L2, CEP44, PRH1-PRR4, TM9SF2, METTL2A, ZFR, VPS35L, SCNM1, VANGL1, USF3, MAST3, REEP3, RNF34, DZANK1, TMEM243, MIRLET7I,
SNORD116-12, RAPGEF6, SLC39A3, PMS2P1, TP53INP1, YIPF4, MYLIP, SNORD96A, CHMP2B, LOC644554, METTL2B, MIR4470, ATG2B, ANO6, SLIRP-OT1, FAM234A, MIR124-2, EVC2, JUN, BROX, SCIN, SENP3, ECT2L, SLC25A48, STX17,
TSC2, CCNG2, MRPL47, MIR371A, CDC20B, FRA10AC1, MTCH2, OSTC, RNPS1, IRS4, ABHD8, ACTR2, LETMD1, LNP1, PPP6R3, SNORD104, SNORD105, RPA1, STAP2, PARD3B, FZD8, CCDC7, THBS3, ALDH3A2, ZFP64,
BICC1, NARF, ARTN, NEK9, SORL1, XTBD1, VPS25, SOCS3, TMEM116, TDG, SREK1IP1, RPL36A-HNRNPH2, MPI, GPR143, DUSP22, GARIN5A, CPPED1, GRIN2A, HSPA9, ERCC8, KLF3, PDHX, SNX13, NOVA1, ZNF835,
ANKRA2, ECD, MIGA2, RUNDC1, IRS2, STYX, WAPL, RBSN, XRRA1, RFC2, HMG20B, DTNA, NMNAT2, DAP, MCOLN1, SNORA48, CDKN2AIP, TRAF5, KICS2, AHSA1, FAM193B, MARVELD2, ZNF667, PDE12, PLEKHH1,
ZNF252P, NMT1, MAP2K7, ZNF17, PRIM2, DAGLB, H2AC20, FBXO11, DEPDC1, UTP11, FAM151B, CAMKMT, TMEM18, KDSR, FZR1, ZNF649, ZSCAN12, TTF2, RBM8A, MED21, PPM1D, SLC35B1, LOC100289361, MED29, ZBED3
